chorioretinal scar
Homo sapiens, Harmonizome dataset DISEASES Text-mining Gene-Disease Association Evidence Scores

Set type: disease
Association: gene-disease associations from automated text-mining of biomedical literature
Measurement: association by text-mining

Genes (9):
ATXN7, JMJD6, ABCA4, NOTCH3, NOTCH4, RHO, FASLG, DNTT, NOTCH1
